# tissuespecific

Organism: Homo sapiens
Source: Harmonizome dataset GeneRIF Biological Term Annotations
Set type: biological term
Association: gene-biological term associations from literature-supported statements describing functions of genes
Measurement: association by literature curation

Genes (263):
ABCA1, ABCC6, ABCG2, ABHD1, ACP3, ADIPOQ, AGT, AGTR1, AHRR, AKT1, ANK1, ANO1, ARFGAP1, ARSG, BDKRB1, BIN1, BPIFA1, BRCA1, BRCA2, CADM3, CBS, CBX1, CCND1, CD36, CD5,
CD79B, CD8A, CDH13, CEBPA, CEBPB, CETP, CFH, CHD7, CHI3L1, CHRNA7, CLDN7, COL2A1, CREBBP, CTNNA3, CTNNB1, CXCL12, CXCL5, CYGB, CYP11A1, CYP19A1, CYP1A1, CYP1A2, CYP2F1, CYP3A4, CYP7B1,
CYTL1, DCTN1, DEFB1, DEFB103B, DEFB4A, DICER1, DIO2, DMD, DNM2, DPF3, DPP4, DPPA3, DST, EBF1, EGFL7, EGFR, EHMT1, EID3, ELN, ELP1, EP300, EPAS1, EPHX1, EPO, EPOR,
ESR1, ESR2, ETS1, FBN1, FGFR2, FGG, FOLH1, FOXA1, FOXP1, FOXP3, FXR1, FXYD4, GATA3, GCNT1, GFUS, GH1, GLI2, GNAS, GNE, GPR17, GRAP2, GRB10, HCRTR2, HHEX, HIF1A,
HNF1A, HNF1B, HSD11B1, IDE, IDH1, IFNB1, IFNG, IGF1, IGF1R, IL10, IL6, IL6ST, ILK, INS, INSR, ITGAL, ITGB1, ITGB4, ITSN1, KCNK10, KCNQ1, KEAP1, KL, KLF1, KLK6,
LALBA, LEP, LMNA, LRAT, LTBP4, MAOA, MAOB, MAPK8, MC2R, MCAM, MCOLN1, MCOLN2, MECP2, MEG3, MEST, MICA, MICB, MICU2, MIR126, MIR29A, MIR675, MITF, MLH1, MLXIPL, MORF4L2,
MRTFA, MSH2, MSMB, MTOR, MYBL2, MYOD1, NAA11, NCOA1, NDN, NEK6, NELL1, NF1, NFE2, NGB, NLRP5, NLRP6, NME1, NOTCH3, NQO1, NR1H2, NR1H3, NR3C1, NR3C2, NR5A1, NR5A2,
NRN1, NRN1L, NTNG1, PADI4, PCK1, PDE8B, PDX1, PDYN, PGR, PIP, PKNOX2, PLAGL1, POLG, POU2F1, PRKAB1, PRMT8, PRPF31, PRUNE2, PTGS2, PTPN6, RBFOX1, RBFOX2, RBM15, RCAN2, REN,
RFX1, RO60, RPS6KB1, RPS6KB2, RSPO1, RUNX2, RYR1, S100P, SCARB1, SCD5, SCO2, SLC16A2, SLC22A8, SLC26A2, SLC26A3, SLC26A4, SLC30A8, SLC39A4, SLC45A3, SLC7A7, SLCO2B1, SLCO3A1, SLCO5A1, SNAI1, SOD1,
SOD2, SOX9, SPI1, SRC, SSB, SSTR5, STAT3, SURF1, SYNE1, SYNE2, TACC1, TALDO1, TCF7L2, TFAP4, THBS4, THRA, THRB, TMPO, TP53, TP63, TRIM21, TWIST1, TWIST2, TXNIP, UBE3A,
UBQLN1, UGT1A, UGT1A9, UGT2B7, USP25, USP28, VASP, VCX3A, VHL, WFDC2, WNK1, WT1, ZNF143
